microRNA set: central nervous system vasculogenesis (GO:0022009)
Species: Mus musculus
Database: miEAA, GO Annotations indirect mature

microRNAs (19):
- mmu-miR-448-3p
- mmu-miR-669k-3p
- mmu-miR-200a-3p
- mmu-miR-669j
- mmu-miR-203-5p
- mmu-miR-680
- mmu-miR-7b-5p
- mmu-miR-675-3p
- mmu-miR-182-3p
- mmu-miR-758-3p
- mmu-miR-181a-5p
- mmu-miR-9-5p
- mmu-miR-669h-3p
- mmu-miR-185-5p
- mmu-miR-324-3p
- mmu-miR-511-3p
- mmu-miR-434-3p
- mmu-miR-669i
- mmu-miR-690
